# Hematopoietic cell:Liver

Organism: Homo sapiens
Source: Enrichr library CellMarker Augmented 2021
Set type: marker genes of a cell type
Resource: http://biocc.hrbmu.edu.cn/CellMarker/

Genes (99):
- ACTR3 (actin related protein 3)
- AHR (aryl hydrocarbon receptor)
- AP3B1 (adaptor related protein complex 3 subunit beta 1)
- AP4E1 (adaptor related protein complex 4 subunit epsilon 1)
- ARFGEF2 (ARF guanine nucleotide exchange factor 2)
- ATL3 (atlastin GTPase 3)
- ATP11B (ATPase phospholipid transporting 11B (putative))
- ATP13A3 (ATPase 13A3)
- B3GNT2 (UDP-GlcNAc:betaGal beta-1,3-N-acetylglucosaminyltransferase 2)
- BAZ1A (bromodomain adjacent to zinc finger domain 1A)
- BIRC3 (baculoviral IAP repeat containing 3)
- BNIP2 (BCL2 interacting protein 2)
- CAPZA1 (capping actin protein of muscle Z-line subunit alpha 1)
- CARD6 (caspase recruitment domain family member 6)
- CD109 (CD109 molecule)
- CD164 (CD164 molecule)
- CD44 (CD44 molecule (IN blood group))
- CD58 (CD58 molecule)
- CD80 (CD80 molecule)
- CXCL8 (C-X-C motif chemokine ligand 8)
- DDX60L (DExD/H-box 60 like)
- DRAM1 (DNA damage regulated autophagy modulator 1)
- DTX3L (deltex E3 ubiquitin ligase 3L)
- EDEM1 (ER degradation enhancing alpha-mannosidase like protein 1)
- EFR3A (EFR3 homolog A)
- ELF1 (E74 like ETS transcription factor 1)
- EOGT (EGF domain specific O-linked N-acetylglucosamine transferase)
- ERAP1 (endoplasmic reticulum aminopeptidase 1)
- FAM91A1 (family with sequence similarity 91 member A1)
- GLS (glutaminase)
- HPS5 (HPS5 biogenesis of lysosomal organelles complex 2 subunit 2)
- IFIH1 (interferon induced with helicase C domain 1)
- IQGAP1 (IQ motif containing GTPase activating protein 1)
- ITPR2 (inositol 1,4,5-trisphosphate receptor type 2)
- ITSN2 (intersectin 2)
- KCNN4 (potassium calcium-activated channel subfamily N member 4)
- KCTD9 (potassium channel tetramerization domain containing 9)
- LIMS1 (LIM zinc finger domain containing 1)
- MBNL1 (muscleblind like splicing regulator 1)
- MLKL (mixed lineage kinase domain like pseudokinase)
- MOB1A (MOB kinase activator 1A)
- MR1 (major histocompatibility complex, class I-related)
- MTDH (metadherin)
- NABP1 (nucleic acid binding protein 1)
- NAP1L4P1 (nucleosome assembly protein 1 like 4 pseudogene 1)
- NBN (nibrin)
- NCK1 (NCK adaptor protein 1)
- NFKB1 (nuclear factor kappa B subunit 1)
- NMI (N-myc and STAT interactor)
- NR3C1 (nuclear receptor subfamily 3 group C member 1)
- NSMAF (neutral sphingomyelinase activation associated factor)
- NUP98 (nucleoporin 98 and 96 precursor)
- OSBPL3 (oxysterol binding protein like 3)
- OTUD4 (OTU deubiquitinase 4)
- OTULIN (OTU deubiquitinase with linear linkage specificity)
- PLEKHA2 (pleckstrin homology domain containing A2)
- PTBP3 (polypyrimidine tract binding protein 3)
- PTPN22 (protein tyrosine phosphatase non-receptor type 22)
- PTPRC (protein tyrosine phosphatase receptor type C)
- RAP1B (RAP1B, member of RAS oncogene family)
- RECQL (RecQ like helicase)
- RNF6 (ring finger protein 6)
- ROCK1 (Rho associated coiled-coil containing protein kinase 1)
- RUNX1 (RUNX family transcription factor 1)
- SAMD9 (sterile alpha motif domain containing 9)
- SAMD9L (sterile alpha motif domain containing 9 like)
- SCAF11 (SR-related CTD associated factor 11)
- SLC25A32 (solute carrier family 25 member 32)
- SLC30A7 (solute carrier family 30 member 7)
- SLC39A8 (solute carrier family 39 member 8)
- SLC43A3 (solute carrier family 43 member 3)
- SOAT1 (sterol O-acyltransferase 1)
- SP100 (SP100 nuclear body protein)
- SP140L (SP140 like nuclear body protein)
- SPTY2D1 (SPT2 chromatin protein domain containing 1)
- SRFBP1 (serum response factor binding protein 1)
- TANK (TRAF family member associated NFKB activator)
- TEC (tec protein tyrosine kinase)
- TFRC (transferrin receptor)
- TLR6 (toll like receptor 6)
- TMED5 (transmembrane p24 trafficking protein 5)
- TMOD3 (tropomodulin 3)
- TNFAIP3 (TNF alpha induced protein 3)
- TNFAIP8 (TNF alpha induced protein 8)
- TPP2 (tripeptidyl peptidase 2)
- TRAM1 (translocation associated membrane protein 1)
- TRIM38 (tripartite motif containing 38)
- TRIP12 (thyroid hormone receptor interactor 12)
- TRPM7 (transient receptor potential cation channel subfamily M member 7)
- UBA6 (ubiquitin like modifier activating enzyme 6)
- UHMK1 (U2AF homology motif kinase 1)
- USP12 (ubiquitin specific peptidase 12)
- VRK2 (VRK serine/threonine kinase 2)
- WAPL (WAPL cohesin release factor)
- WDR36 (WD repeat domain 36)
- ZBTB1 (zinc finger and BTB domain containing 1)
- ZC3HAV1 (zinc finger CCCH-type containing, antiviral 1)
- ZNF267 (zinc finger protein 267)
- ZNF800 (zinc finger protein 800)
